# MP:0008702 increased interleukin-5 secretion

Organism: Mus musculus
Source: Enrichr library MGI Mammalian Phenotype 2017
Set type: genes associated with a phenotype

Genes (21):
Il4, Hck, Retnlb, Cish, Fyn, Atf3, Tnfsf13, Ctse, Mmp9, Tnfrsf21, Flg, Il17b, Tslp, Gpr84, Cd300lf, Mefv, Rad50, Ifng, Nfatc2, Havcr1, Rgs16
